Organism: Homo sapiens
Source: miEAA, miRPathDB GO Biological process mature

microRNAs (17):
- hsa-miR-16-5p
- hsa-miR-26a-5p
- hsa-miR-331-3p
- hsa-miR-148a-3p
- hsa-miR-34a-5p
- hsa-miR-128-3p
- hsa-miR-200a-3p
- hsa-miR-378a-3p
- hsa-miR-582-5p
- hsa-miR-125a-5p
- hsa-miR-195-3p
- hsa-miR-223-3p
- hsa-miR-30a-5p
- hsa-miR-27a-3p
- hsa-miR-550a-3p
- hsa-miR-29c-3p
- hsa-miR-429

microRNA set: mitochondrial transport
